# TG(20:2n6/18:1(11Z)/20:3n6)

Organism: Homo sapiens
Source: Harmonizome dataset HMDB Metabolites of Enzymes
Set type: metabolite
Association: protein-metabolite associations by manual literature curation
Measurement: association by literature curation

Genes (34):
- SLC27A1 (solute carrier family 27 member 1)
- MGLL (monoglyceride lipase)
- CES1 (carboxylesterase 1)
- CPT2 (carnitine palmitoyltransferase 2)
- MOGAT1 (monoacylglycerol O-acyltransferase 1)
- LIPG (lipase G, endothelial type)
- MOGAT2 (monoacylglycerol O-acyltransferase 2)
- P4HB (prolyl 4-hydroxylase subunit beta)
- MOGAT3 (monoacylglycerol O-acyltransferase 3)
- APOA1 (apolipoprotein A1)
- CPT1A (carnitine palmitoyltransferase 1A)
- DGAT1 (diacylglycerol O-acyltransferase 1)
- APOE (apolipoprotein E)
- APOC3 (apolipoprotein C3)
- PNLIP (pancreatic lipase)
- PLB1 (phospholipase B1)
- APOB (apolipoprotein B)
- LPL (lipoprotein lipase)
- PNLIPRP1 (pancreatic lipase related protein 1)
- CETP (cholesteryl ester transfer protein)
- DGAT2 (diacylglycerol O-acyltransferase 2)
- CEL (carboxyl ester lipase)
- LIPE (lipase E, hormone sensitive type)
- PNPLA3 (patatin like domain 3, 1-acylglycerol-3-phosphate O-acyltransferase)
- PNLIPRP2 (pancreatic lipase related protein 2 (gene/pseudogene))
- CPT1B (carnitine palmitoyltransferase 1B)
- PNPLA4 (patatin like domain 4, phospholipase and triacylglycerol lipase)
- APOA4 (apolipoprotein A4)
- CD36 (CD36 molecule (CD36 blood group))
- LIPA (lipase A, lysosomal acid type)
- APOA5 (apolipoprotein A5)
- MTTP (microsomal triglyceride transfer protein)
- LIPF (lipase F, gastric type)
- LIPC (lipase C, hepatic type)

Link: http://www.hmdb.ca/metabolites/HMDB53382
